# thyroid-stimulating hormone secretion

Organism: Mus musculus
Source: Gene Ontology annotations
Aspect: biological process
Evidence codes: IGI genetic interaction; IMP mutant phenotype; TAS traceable author statement

The regulated release of thyroid-stimulating hormone, a peptide hormone that stimulates the activity of the thyroid gland, from secretory granules in the anterior pituitary.

Genes annotated directly (3):
- Slc16a2 (solute carrier family 16 (monocarboxylic acid transporters), member 2): acts upstream of or within negative effect, IGI with Slc16a10 (occurs in pituitary gland) PMID:24248460; IMP (occurs in pituitary gland) PMID:24248460
- Slc16a10 (solute carrier family 16 (monocarboxylic acid transporters), member 10): acts upstream of or within negative effect, IGI with Slc16a2 (occurs in pituitary gland) PMID:24248460
- Dio2 (deiodinase, iodothyronine, type II): involved in, TAS PMID:12586753

Identifier: GO:0070460
Synonyms: thyroid stimulating hormone secretion; TSH secretion
Parent terms: is a peptide hormone secretion
